# cysteine-type endopeptidase activity

Organism: Candida parapsilosis CDC317
Source: Gene Ontology annotations
Aspect: molecular function
Evidence codes: IEA electronic annotation

Catalysis of the hydrolysis of internal, alpha-peptide bonds in a polypeptide chain by a mechanism in which the sulfhydryl group of a cysteine residue at the active center acts as a nucleophile.

Genes annotated directly (1):
- MCA1 (Ca(2+)-dependent cysteine protease): enables, IEA

Further genes annotated to more specific terms (1):
- RIM13 (Rim13p)

Identifier: GO:0004197
Synonyms: thiol endopeptidase activity
Parent terms: is a endopeptidase activity; is a cysteine-type peptidase activity
Child terms with annotated genes: calcium-dependent cysteine-type endopeptidase activity (1)
